Organism: Homo sapiens
Source: DISEASES (Jensen lab), knowledge channel; confidence from 1 to 5

Genes annotated directly (3):
- ABCB7 (ATP binding cassette subfamily B member 7): confidence 5, MedlinePlus
- PDGFB (platelet derived growth factor subunit B): confidence 5, MedlinePlus
- COL1A1 (collagen type I alpha 1 chain): confidence 5, MedlinePlus

Term: fibrosarcoma
A connective tissue cancer that has material basis in fibrous connective tissue and characterized by the presence of immature proliferating fibroblasts or undifferentiated anaplastic spindle cells in a storiform pattern.
Identifier: DOID:3355
Synonyms: fibrocytic tumor; fibrosarcoma of soft tissue; fibrosarcomas
Parent terms: is a sarcoma; is a connective tissue cancer; is a Fibrous Tissue Neoplasms
Child terms with annotated genes: dermatofibrosarcoma protuberans (3)
